# keratoconjunctivitis

Organism: Homo sapiens
Source: Rat Genome Database disease ontology annotations
Evidence codes: IEP expression pattern

Simultaneous inflammation of the cornea and conjunctiva.

Genes annotated directly (3):
- MUC5AC (mucin 5AC, oligomeric mucus/gel-forming): IEP PMID:18782111
- MUC16 (mucin 16, cell surface associated): IEP PMID:18782111
- TLR2 (toll like receptor 2): IEP PMID:15875531

Further genes annotated to more specific terms (11):
ADSS1, AFG3L2, CCL20, CCR5, IL6, MUC4, NRTN, SACK1H, SCN8A, TNF, UGP2

Identifier: DOID:9368
Parent terms: is a keratitis; is a conjunctivitis
Child terms with annotated genes: punctate epithelial keratoconjunctivitis (1); keratoconjunctivitis sicca (11)
